response to superoxide
Macaca mulatta, Gene Ontology annotations

Any process that results in a change in state or activity of a cell or an organism (in terms of movement, secretion, enzyme production, gene expression, etc.) as a result of a superoxide stimulus. Superoxide is the anion, oxygen-, formed by addition of one electron to dioxygen (O2) or any compound containing the superoxide anion.

Identifier: GO:0000303
Parent terms: is a response to oxygen radical
Child terms with annotated genes: cellular response to superoxide (15)
Aspect: biological process
Evidence codes: IEA electronic annotation; ISS sequence or structural similarity

Genes annotated directly (2):
- SOD1 (superoxide dismutase 1): involved in, IEA; ISS
- SOD2 (superoxide dismutase 2): involved in, IEA

Further genes annotated to more specific terms (13):
A0A5F8AKU6, ADPRS, APOA4, CCS, CYGB, MB, MT3, NOS3, NQO1, PARK7, PRDX1, PRDX2, SOD3
